juvenile myelomonocytic leukemia
Saccharomyces cerevisiae S288C, Alliance of Genome Resources disease annotations

A myelodysplastic/myeloproliferative neoplasm that is characterized by the uncontrolled growth of monocytes.

Identifier: DOID:0050458
Synonyms: JMML; juvenile chronic myelogenous leukemia; juvenile myelomonocytic leukemias
Parent terms: is a myelodysplastic/myeloproliferative neoplasm; is a myeloid leukemia
Evidence codes: IEA electronic annotation

Associated genes (2):
- IRA1 (GTPase-activating protein IRA1): implicated via orthology, IEA based on NF1 (Hsa), Nf1 (Mmu)
- IRA2 (Ras GTPase activating protein IRA2): implicated via orthology, IEA based on NF1 (Hsa), Nf1 (Mmu)
